Set: PMC7221502-bgz154 Suppl Supplementary Data 2.xls-circbase-down-GeneSymbol
Species: Homo sapiens
Database: Enrichr library Rummagene signatures
Study: PMC7221502
Set type: gene sets mined from supplementary tables of open-access papers
Resource: https://rummagene.com/

Labelled down (122):
MED1, PTPRU, ABCC1, GNB1, ASB3, DYNC2I1, NDUFS3, FBXL18, NMRAL1, BNIP3L, UBQLN1, RTEL1, MAGEA6, SETD2, ADARB1, DAZAP1, NAA15, BRCA2, DENND5A, NPAS2, RXRA, ANKRD11, RPL27A, PARN, EML1,
TP63, SENP5, POLA2, NSUN2, RPS14, SMARCC1, KIF18B, ATP13A1, USP36, EDA2R, RIMS2, TRIP12, PDPN, ANO5, MAP4K1, UBC, HACE1, TET3, CACNA1C, XXYLT1, SS18, MRPS24, ALMS1, SMAD2, ITGB7,
KPNB1, JADE3, FANCA, MAGEA3, SCARA3, RIF1, BCL7A, RFX8, POLB, PRKCB, CDC42BPB, MRPS35, ZNF236, PPP1R12A, FAM107B, PUM3, GLUL, GPR75-ASB3, HABP4, EFTUD2, MAGEA8, SETDB2, RPL39, MAGEA2, CDK17,
RNF121, DLG1, MAGEA9B, ZZEF1, R3HDM1, ATP2A2, MAGEA12, KRABD5, CLK3, MYL9, MAGEA11, TUBGCP5, WSB1, NRIP1, GRHPR, MAGEA9, TNC, LRIG1, CES2, BCAT2, PLCL2, SATB2, MGLL, ZC3HC1, MAGEA1,
CLSPN, FBXL5, ZBTB25, TRIM2, CCT5, MAGEA4, UBA52, LTBP4, CAPRIN1, TRIM28, TSG101, ATOX1, CDIN1, ESYT2, CNN3, ZC3H13, MAGEA2B, RPLP1, PTK2, MAGEA10, PPT1, TMEM245
